microRNA set: regulation of phosphorus metabolic process
Species: Homo sapiens
Database: miEAA, miRPathDB GO Biological process mature

microRNAs (114):
- hsa-miR-495-3p
- hsa-miR-15b-5p
- hsa-miR-19b-3p
- hsa-let-7c-5p
- hsa-miR-34c-5p
- hsa-miR-130a-3p
- hsa-miR-708-5p
- hsa-miR-451a
- hsa-miR-200a-3p
- hsa-miR-23a-3p
- hsa-miR-574-3p
- hsa-miR-494-3p
- hsa-miR-27a-3p
- hsa-miR-199a-5p
- hsa-miR-106a-5p
- hsa-miR-190a-3p
- hsa-miR-155-5p
- hsa-miR-29b-3p
- hsa-miR-195-5p
- hsa-miR-519a-3p
- hsa-miR-491-5p
- hsa-miR-6838-5p
- hsa-miR-218-5p
- hsa-miR-92a-3p
- hsa-miR-646
- hsa-miR-625-3p
- hsa-miR-144-3p
- hsa-miR-181b-5p
- hsa-miR-3927-5p
- hsa-miR-138-5p
- hsa-miR-34a-3p
- hsa-miR-27b-3p
- hsa-miR-206
- hsa-miR-128-3p
- hsa-miR-221-3p
- hsa-miR-486-3p
- hsa-miR-130b-3p
- hsa-miR-26a-5p
- hsa-miR-378a-3p
- hsa-miR-103a-3p
- hsa-miR-142-3p
- hsa-miR-519c-3p
- hsa-miR-200c-3p
- hsa-miR-1181
- hsa-miR-133b
- hsa-miR-100-5p
- hsa-miR-185-5p
- hsa-miR-1277-5p
- hsa-miR-9-5p
- hsa-miR-145-5p
- hsa-miR-135b-5p
- hsa-miR-16-5p
- hsa-miR-582-5p
- hsa-miR-29a-3p
- hsa-miR-96-5p
- hsa-miR-329-5p
- hsa-miR-487b-3p
- hsa-miR-30e-3p
- hsa-miR-34a-5p
- hsa-miR-429
- hsa-miR-5681a
- hsa-miR-4791
- hsa-miR-186-5p
- hsa-miR-148a-3p
- hsa-miR-1909-3p
- hsa-miR-503-5p
- hsa-miR-129-1-3p
- hsa-miR-1-3p
- hsa-miR-146a-5p
- hsa-miR-107
- hsa-miR-125a-5p
- hsa-miR-31-5p
- hsa-miR-204-5p
- hsa-miR-223-3p
- hsa-miR-184
- hsa-miR-18a-5p
- hsa-miR-30a-3p
- hsa-miR-135a-5p
- hsa-miR-200b-3p
- hsa-miR-424-5p
- hsa-miR-141-3p
- hsa-miR-3201
- hsa-miR-365a-3p
- hsa-miR-892b
- hsa-miR-21-5p
- hsa-miR-224-5p
- hsa-miR-3191-5p
- hsa-miR-124-3p
- hsa-miR-126-3p
- hsa-miR-17-5p
- hsa-miR-199a-3p
- hsa-miR-625-5p
- hsa-miR-140-5p
- hsa-miR-15a-5p
- hsa-miR-93-5p
- hsa-miR-152-3p
- hsa-miR-203a-3p
- hsa-miR-181a-5p
- hsa-miR-214-3p
- hsa-miR-132-3p
- hsa-miR-101-3p
- hsa-miR-9-3p
- hsa-miR-182-5p
- hsa-miR-6774-5p
- hsa-miR-22-3p
- hsa-miR-196b-5p
- hsa-miR-497-5p
- hsa-miR-6722-3p
- hsa-miR-19a-3p
- hsa-miR-205-5p
- hsa-miR-448
- hsa-miR-125b-5p
- hsa-miR-6732-5p
- hsa-miR-26b-5p
